protein desuccinylation
Macaca mulatta, Gene Ontology annotations

The removal of a succinyl group (CO-CH2-CH2-CO) from a residue in a peptide or protein.

Identifier: GO:0036048
Parent terms: is a protein deacylation
Aspect: biological process
Evidence codes: ISS sequence or structural similarity

Genes annotated directly (1):
- SIRT5 (sirtuin 5): involved in, ISS
